growing cell tip
Homo sapiens, Gene Ontology annotations

The region at either end of the longest axis of a cylindrical or elongated cell, where polarized growth occurs.

Identifier: GO:0035838
Synonyms: growing cell end
Parent terms: is a site of polarized growth; is a cell tip
Child terms with annotated genes: new growing cell tip (1)
Aspect: cellular component
Evidence codes: ISS sequence or structural similarity

Genes annotated directly (1):
- PI4K2A (phosphatidylinositol 4-kinase type 2 alpha): located in, ISS

Further genes annotated to more specific terms (1):
- GRM6 (glutamate metabotropic receptor 6)
